Gene set: SUP-B15
Species: Homo sapiens
Database: Harmonizome dataset COSMIC Cell Line Gene CNV Profiles
Description: disease: acute lymphoblastic leukemia (Cell Line Ontology, CLO_0009161)
Set type: cell line
Association: gene-cell line associations by copy number variation of gene across cell lines
Measurement: copy number variation by microarray

High copy number (44):
- TMEM70 (transmembrane protein 70)
- ELOC (elongin C)
- LY96 (lymphocyte antigen 96)
- UBE2W (ubiquitin conjugating enzyme E2 W)
- STAU2-AS1 (STAU2 antisense RNA 1)
- RDH10 (retinol dehydrogenase 10)
- PI15 (peptidase inhibitor 15)
- RPL7 (ribosomal protein L7)
- STAU2 (staufen double-stranded RNA binding protein 2)
- TERF1 (telomeric repeat binding factor 1)
- SBSPON (somatomedin B and thrombospondin type 1 domain containing)
- LOC392232
- FLJ39080
- KCNB2 (potassium voltage-gated channel subfamily B member 2)
- JPH1 (junctophilin 1)
- MIR2052 (microRNA 2052)
- GDAP1 (ganglioside induced differentiation associated protein 1)
- LOC100130301
- HNF4G (hepatocyte nuclear factor 4 gamma)
- MIR5681A (microRNA 5681a)
- MIR5681B (microRNA 5681b)
- IMPA1 (inositol monophosphatase 1)
- IL7 (interleukin 7)
- ZFAND1 (zinc finger AN1-type containing 1)
- ZC2HC1A (zinc finger C2HC-type containing 1A)
- LOC101241902
- CHMP4C (charged multivesicular body protein 4C)
- SNX16 (sorting nexin 16)
- SLC10A5 (solute carrier family 10 member 5)
- PKIA (cAMP-dependent protein kinase inhibitor alpha)
- HEY1 (hes related family bHLH transcription factor with YRPW motif 1)
- STMN2 (stathmin 2)
- FABP9 (fatty acid binding protein 9)
- MRPS28 (mitochondrial ribosomal protein S28)
- FABP5 (fatty acid binding protein 5)
- PMP2 (peripheral myelin protein 2)
- FABP12 (fatty acid binding protein 12)
- FABP4 (fatty acid binding protein 4)
- MIR5708 (microRNA 5708)
- ZBTB10 (zinc finger and BTB domain containing 10)
- TPD52 (tumor protein D52)
- PAG1 (phosphoprotein membrane anchor with glycosphingolipid microdomains 1)
- ZNF704 (zinc finger protein 704)
- CRISPLD1 (cysteine rich secretory protein LCCL domain containing 1)

Low copy number (7):
- SIPA1L1 (signal induced proliferation associated 1 like 1)
- SNORD56B (small nucleolar RNA, C/D box 56B)
- TRA (T cell receptor alpha locus)
- TRGC2 (T cell receptor gamma constant 2)
- TRAC (T cell receptor alpha constant)
- TRDC (T cell receptor delta constant)
- TARP (TCR gamma alternate reading frame protein)
